renin angiotensin system
Homo sapiens, Harmonizome dataset KEGG Pathways

Set type: pathway
Association: protein-pathway associations from curated pathways
Measurement: association by literature curation

Genes (17):
THOP1 LNPEP AGTR2 CMA1 ENPEP MAS1 AGTR1 ACE2 CPA3 MME NLN REN AGT CTSG CTSA ANPEP ACE
